endoplasmic reticulum to Golgi vesicle-mediated transport
Aspergillus nidulans FGSC A4, Gene Ontology annotations

The directed movement of substances from the endoplasmic reticulum (ER) to the Golgi, mediated by COP II vesicles. Small COP II coated vesicles form from the ER and then fuse directly with the cis-Golgi. Larger structures are transported along microtubules to the cis-Golgi.

Identifier: GO:0006888
Synonyms: anterograde (ER to Golgi) transport; anterograde transport, endoplasmic reticulum to Golgi; anterograde transport, ER to Golgi; anterograde vesicle-mediated transport, endoplasmic reticulum to Golgi; anterograde vesicle-mediated transport, ER to Golgi; endoplasmic reticulum to Golgi transport
Parent terms: is a intracellular transport; is a Golgi vesicle transport
Child terms with annotated genes: COPII-coated vesicle budding (7)
Aspect: biological process
Evidence codes: IBA biological aspect of ancestor; IEA electronic annotation; IMP mutant phenotype

Genes annotated directly (1):
- ANIA_01845 (protein shrA): acts upstream of or within, IMP PMID:16531082

Genes annotated directly: involved in, IBA (14):
- ANIA_04886 (Golgi transport complex subunit COG3)
- ANIA_10826 (trafficking protein particle complex subunit)
- ANIA_00706 (protein usoA)
- ANIA_07302 (putative lectin family integral membrane protein)
- ANIA_05195 (cornichon family protein)
- ANIA_09435 (uncharacterized protein)
- ANIA_04036 (uncharacterized protein)
- ANIA_09086 (TRAPP complex core subunit BET3)
- ANIA_06307 (legume-like lectin family protein)
- ANIA_00922 (coatomer subunit delta)
- ANIA_09526 (t-SNARE syntaxin)
- ANIA_06825 (TRAPP subunit TRS31)
- ANIA_10186 (putative Golgi matrix protein)
- sec16 (COPII coat assembly protein SEC16)

Genes annotated directly: involved in, IEA (18):
ANIA_10313, ANIA_02222, ANIA_05972, ANIA_10724, ANIA_02738, sec31, sec23, ANIA_05926, ANIA_08488, ANIA_03080, ANIA_03026, sec24, ANIA_11127, ANIA_11500, ANIA_07679, sar1, ANIA_00131, ANIA_04547

Genes annotated directly: involved in, IBA; IEA (12):
ANIA_01154 ANIA_01177 ANIA_01981 ANIA_04446 ANIA_05127 ANIA_05788 ANIA_06628 ANIA_08194 ANIA_08828 ANIA_10878 erv25 sly1

Further genes annotated to more specific terms (1):
sec13
